# cysteine-type deubiquitinase activity

Organism: Aspergillus nidulans FGSC A4
Source: Gene Ontology annotations
Aspect: molecular function
Evidence codes: IBA biological aspect of ancestor; IDA direct assay; IEA electronic annotation

An thiol-dependent isopeptidase activity that cleaves ubiquitin from a target protein to which it is conjugated.

Genes annotated directly (3):
- ANIA_00173 (OTU domain-containing protein): enables, IBA
- ANIA_05638 (deubiquitinase OTU2): enables, IBA
- creB (protein creB): enables, IDA PMID:11442830; IBA; IEA

Genes annotated directly: enables, IBA; IEA (17):
- ANIA_02267 (ubiquitin C-terminal hydrolase family protein)
- ANIA_02072 (putative ubiquitin C-terminal hydrolase)
- ANIA_03711 (putative ubiquitin C-terminal hydrolase Ubp8)
- ANIA_06354 (putative ubiquitin-specific protease UBP12)
- ANIA_10722 (ubiquitin-specific protease UBP2)
- ANIA_06164 (putative ubiquitin C-terminal hydrolase)
- ANIA_03453 (ubiquitin C-terminal hydrolase 37)
- ANIA_07491 (ubiquitin carboxyl-terminal hydrolase)
- ANIA_07422 (ubiquitin-specific protease UBP14)
- ANIA_11218 (uncharacterized protein)
- ANIA_05186 (mRNA-binding ubiquitin-specific protease UBP3)
- ubp16
- ANIA_11102 (ubiquitin-specific protease UBP6)
- ANIA_04784 (OTU family ubiquitin thioesterase)
- ANIA_00927 (putative 26S proteasome-associated ubiquitin C-terminal hydrolase)
- ANIA_03449 (ubiquitin-specific protease OTU1)
- ANIA_02507 (ubiquitin carboxyl-terminal hydrolase)

Genes annotated directly: enables, IEA (6):
ANIA_08074, ANIA_04458, ANIA_09200, ANIA_07637, ANIA_08067, ANIA_06913

Identifier: GO:0004843
Synonyms: thiol-dependent deubiquitinase; thiol-dependent ubiquitin-specific protease activity; thiol-dependent ubiquitinyl hydrolase activity
Parent terms: is a cysteine-type peptidase activity; is a deubiquitinase activity
